Set: regulation of dopamine metabolic process
Species: Homo sapiens
Database: Harmonizome dataset GO Biological Process Annotations 2023
Description: Any process that modulates the frequency, rate or extent of the chemical reactions and pathways involving dopamine. (Gene Ontology, GO_0042053)
Link: http://amigo.geneontology.org/amigo/term/GO_0042053
Set type: biological process
Association: gene-biological process associations from curated gene annotations
Measurement: association by literature curation

Genes (8):
ALDH2, CHRNB2, DRD4, HPRT1, HTR1A, ITGAM, ITGB2, PRKN
